Organism: Saccharomyces cerevisiae S288C
Source: Gene Ontology annotations
Aspect: cellular component
Evidence codes: IBA biological aspect of ancestor; IDA direct assay; IEA electronic annotation; IPI physical interaction

Genes annotated directly (8):
- CIA1 (iron-sulfur cluster assembly protein CIA1): part of, IDA PMID:22678362; IPI PMID:22678362; IEA; IBA
- CIA2 (iron-sulfur cluster assembly protein CIA2): part of, IDA PMID:22678362; IPI PMID:22678362
- DRE2 (electron carrier DRE2): part of, IDA PMID:21902732
- LTO1 (ribosome biosynthesis protein LTO1): colocalizes with, IDA PMID:26182403
- MET18 (Met18p): part of, IDA PMID:22678362; IPI PMID:22678362; IBA
- NAR1 (iron-sulfur cluster assembly protein NAR1): part of, IBA
- TAH18 (NAPDH-dependent diflavin reductase): part of, IDA PMID:21902732; IEA
- YAE1 (Yae1p): colocalizes with, IDA PMID:26182403

GO term: cytosolic [4Fe-4S] assembly targeting complex
A protein complex capable of condensing two 2Fe-2S clusters into one 4Fe-4S center in the cytoplasm and nucleus. In humans it consists of MMS19, CIAO1, CIAO2A/CIAO2B, CIAO3. MMS19, CIAO1 and CIAO2A/CIAO2B form a tight 'core' complex, whereas CIAO3 is an 'external' component of this complex.
Identifier: GO:0097361
Synonyms: CIA targeting complex
Parent terms: is a intracellular protein-containing complex; is a iron-sulfur cluster assembly complex
